Preadipocytes, Adipose
Mus musculus, singleCellBase

Subtypes: Committed preadipocytes
Papers: Identification of a mesenchymal progenitor cell hierarchy in adipose tissue
Tissue: Adipose

Markers, PMID 31023895 (5):
- Cd36 (CD36 molecule)
- Dlk1 (delta like non-canonical Notch ligand 1)
- Fabp4 (fatty acid binding protein 4, adipocyte)
- Icam1 (intercellular adhesion molecule 1)
- Pparg (peroxisome proliferator activated receptor gamma)
